# photoreceptor cell maintenance

Organism: Danio rerio
Source: FishEnrichr library Phenotype GeneRIF
Set type: genes linked to the term through PubMed papers that mention both

Genes (12):
dzank1, ninl, ift38, 192346, kif3a, pmela, reep6, ahi1, gpr143, six7, pmelb, nrl
